regulation of chromatin organization (GO:1902275)
Drosophila melanogaster, FlyEnrichr library GO Biological Process GeneRIF Predicted zscore

Set type: genes predicted for the term from their co-expression with genes already linked to it

Genes (11):
BubR1, Cap-D2, CoRest, cos, emb, hyx, Klp61F, pav, Prp40, sti, XNP
